microRNA set: SNURF
Species: Homo sapiens
Database: miEAA, miRTarBase mature

microRNAs (1):
- hsa-miR-26b-5p
